Organism: Homo sapiens
Source: Alliance of Genome Resources disease annotations
Evidence codes: IAGP association of genotype and phenotype

Associated genes (1):
- NAA15 (N-alpha-acetyltransferase 15, NatA auxiliary subunit): implicated, IAGP

Disease: autosomal dominant intellectual developmental disorder 50
An autosomal dominant intellectual developmental disorder that has material basis in heterozygous mutation in the NAA15 gene on chromosome 4q31.
Identifier: DOID:0080233
Synonyms: autosomal dominant intellectual developmental disorder-50 with behavioral abnormalities; autosomal dominant mental retardation 50; INTELLECTUAL DISABILITY, AUTOSOMAL DOMINANT 50; MRD50; NAA15-RELATED DISORDER
Parent terms: is a autosomal dominant intellectual developmental disorder
